lumbar dorsal root ganglion Nav1.9 neuron, peripheral nervous system
Homo sapiens, Human Reference Atlas ASCT+B tables

Located in: Lumbar dorsal root ganglion
Organ: peripheral nervous system
References: Waxman (2014) http://dx.doi.org/10.1038/nn.3602; http://dx.doi.org/10.1038/nn.3602; Dib-Hajj (2002) http://dx.doi.org/10.1016/S0166-2236(02)02150-1; http://dx.doi.org/10.1016/S0166-2236(02)02150-1; Haberberger (2019) https://doi.org/10.3389/fncel.2019.00271

Protein markers (1):
- SCN11A (sodium voltage-gated channel alpha subunit 11)
